DEXCHLORPHENIRAMINE
Homo sapiens, DSigDB

Evidence: approved drug, PubChem bioassay activity

Targets (16):
- ADRA1D (adrenoceptor alpha 1D): IC50 33.721 uM
- ADRA2B (adrenoceptor alpha 2B): IC50 4.607 uM
- HTR2A (5-hydroxytryptamine receptor 2A): IC50 3.692 uM
- CHRM4 (cholinergic receptor muscarinic 4): IC50 1.976 uM
- HRH2 (histamine receptor H2): IC50 8.368 uM
- SLC6A3 (solute carrier family 6 member 3): IC50 0.931 uM
- CHRM1 (cholinergic receptor muscarinic 1): IC50 1.383 uM
- CHRM2 (cholinergic receptor muscarinic 2): IC50 6.994 uM
- SIGMAR1 (sigma receptor chaperone 1): IC50 1.658 uM
- ADRA2A (adrenoceptor alpha 2A): IC50 20.333 uM
- SLC6A2 (solute carrier family 6 member 2): IC50 4.966 uM
- CHRM3 (cholinergic receptor muscarinic 3): IC50 2.579 uM
- HTR2C (5-hydroxytryptamine receptor 2C): IC50 2.322 uM
- SLC6A4 (solute carrier family 6 member 4): IC50 0.025 uM
- CHRM5 (cholinergic receptor muscarinic 5): IC50 1.043 uM
- HRH1 (histamine receptor H1): IC50 0.00629 uM
